Gene list: Pterinosome
Species: Homo sapiens
Database: Harmonizome dataset COMPARTMENTS Text-mining Protein Localization Evidence Scores 2025
Description: A tissue-specific, membrane-bounded cytoplasmic organelle within which pteridine pigments are synthesized and stored. Pterinosomes are synthesized in xanthophores and erythrophore cells and are yellow, orange or red in appearance. (Gene Ontology, GO_0043700)
Link: http://amigo.geneontology.org/amigo/term/GO:0043700
Set type: cellular component
Association: protein-cellular component associations from automated text-mining of biomedical literature
Measurement: association by text-mining

Genes (89):
LTK MFSD12 SLC2A11 DCT TFEC TACR1 HMG20B GCH1 SLC24A5 SOX10 TFAP2A EDN3 PARD3 PAX7 TXNDC15 CSF1R CYP2W1 MC1R TTC39B POMC ELAVL3 FOXD3 BCO1 NEUROG1 MITF
NINJ2 ORMDL1 MLPH TFAP2E GART HPS6 SLC45A2 FLAD1 CTNNBL1 HPS3 CRIP2 BNC2 OCA2 BCO2 SLC17A6 FOXP4 GAD2 PTS SCARB1 MYOZ2 SPINT1 EDNRB CYP2J2 TKFC QDPR
ATP6V0C SCNN1B PMEL GSTO1 GK2 GK ENO2 MYL6 STAMBP AKAP12 ADH1B THRA TYRP1 MPZ VPS18 KIT BSCL2 TYR SLC27A2 DDB2 NSF GGCT TUBB4B ALDH1A2 MYL3
THRB ACSL3 KITLG PPP1R15A MDFIC GPNMB CDH11 CYP24A1 AFF1 LOC112694756 TRPM7 DBH DNASE1 CYP27B1
